GO0007173 epidermal growth factor receptor signaling pathway
Mus musculus, miEAA, miRWalk GO mature

microRNAs (13):
mmu-miR-124-3p, mmu-miR-145a-5p, mmu-miR-149-5p, mmu-miR-17-5p, mmu-miR-223-3p, mmu-miR-24-3p, mmu-miR-297a-5p, mmu-miR-30a-5p, mmu-miR-340-5p, mmu-miR-34b-5p, mmu-miR-541-5p, mmu-miR-7b-5p, mmu-miR-9-5p
